Organism: Rattus norvegicus
Source: Gene Ontology annotations
Aspect: biological process
Evidence codes: IEA electronic annotation; IEP expression pattern; ISO sequence orthology; ISS sequence or structural similarity

Genes annotated directly (9):
- Abcc9 (ATP binding cassette subfamily C member 9): acts upstream of or within, ISO
- Cnga2 (cyclic nucleotide gated channel subunit alpha 2): involved in, ISS; ISO
- Grin2a (glutamate ionotropic receptor NMDA type subunit 2A): involved in, IEP PMID:23242725; IEA
- Grin2b (glutamate ionotropic receptor NMDA type subunit 2B): involved in, IEP PMID:23242725; IEA
- Il1b (interleukin 1 beta): involved in, IEP PMID:31483550
- Il6 (interleukin 6): involved in, IEP PMID:31483550
- Nqo1 (NAD(P)H quinone dehydrogenase 1): involved in, IEP PMID:29054567
- Pde2a (phosphodiesterase 2A): involved in, IEP PMID:24012591
- Tnf (tumor necrosis factor): involved in, IEP PMID:31483550

Further genes annotated to more specific terms (3):
- Prkn (parkin RBR E3 ubiquitin protein ligase)
- Kdr (kinase insert domain receptor)
- Pink1 (PTEN induced kinase 1)

GO term: response to hydrogen sulfide
Any process that results in a change in state or activity of a cell or an organism (in terms of movement, secretion, enzyme production, gene expression, etc.) as a result of a hydrogen sulfide stimulus.
Identifier: GO:1904880
Synonyms: response to dihydridosulfur; response to sulfane
Parent terms: is a response to chemical
Child terms with annotated genes: cellular response to hydrogen sulfide (3)
